PMC11309608-medi-103-e37207-s006.pdf-29-ZNF83_ZNF83
Homo sapiens, Harmonizome dataset Rummagene Transcription Factor Associations 2026

Study: PMC11309608
Set type: transcription factor
Association: gene-transcription factor associations from automated text-mining of biomedical literature
Measurement: association by text-mining

Genes (14):
- GTF2IRD2 (GTF2I repeat domain containing 2)
- ZNF587 (zinc finger protein 587)
- RFX8 (regulatory factor X8)
- FOXG1 (forkhead box G1)
- ZNF83 (zinc finger protein 83)
- ZNF736 (zinc finger protein 736)
- CARF (calcium responsive transcription factor)
- MBD6 (methyl-CpG binding domain protein 6)
- ETV7 (ETS variant transcription factor 7)
- ZBTB37 (zinc finger and BTB domain containing 37)
- USF1 (upstream transcription factor 1)
- LHX4 (LIM homeobox 4)
- VENTX (VENT homeobox)
- TBX21 (T-box transcription factor 21)
